# regulation of response to tumor cell

Organism: Sus scrofa
Source: Gene Ontology annotations
Aspect: biological process
Evidence codes: IEA electronic annotation

Any process that modulates the frequency, rate, or extent of a response to tumor cell.

Genes annotated directly (1):
- DAPK1 (death associated protein kinase 1): involved in, IEA

Further genes annotated to more specific terms (20):
- KLHL22 (kelch like family member 22)
- CD274 (CD274 molecule)
- PDCD1 (programmed cell death 1)
- MAPK3 (mitogen-activated protein kinase 3)
- HAVCR2 (hepatitis A virus cellular receptor 2)
- TGFB1 (transforming growth factor beta 1)
- SLC22A13 (solute carrier family 22 member 13)
- PRKAA1 (protein kinase AMP-activated catalytic subunit alpha 1)
- IL12A (interleukin 12A)
- USP5 (ubiquitin specific peptidase 5)
- HSPD1 (heat shock protein family D (Hsp60) member 1)
- HMGB1 (high mobility group box 1)
- FBXO38 (F-box protein 38)
- IL4I1 (interleukin 4 induced 1)
- UFL1 (UFM1 specific ligase 1)
- AHR (aryl hydrocarbon receptor)
- LAG3 (lymphocyte activating 3)
- IL12B (interleukin 12B)
- CD226 (CD226 molecule)
- HRG (histidine rich glycoprotein)

Identifier: GO:0002834
Synonyms: regulation of response to tumour cell
Parent terms: is a regulation of response to biotic stimulus
Regulates: regulates response to tumor cell
Child terms with annotated genes: negative regulation of response to tumor cell (10); positive regulation of response to tumor cell (9); regulation of immune response to tumor cell (20)
